Organism: Homo sapiens
Source: Enrichr library Rummagene transcription factors
Set type: gene sets mined from supplementary tables of open-access papers
Resource: https://rummagene.com/

Genes (219):
ABHD11, ACAA2, ACADVL, ACSL5, ADAM28, ADAMTS15, ADAMTS9, ADORA2A, AHCYL2, AKAP6, AKIRIN1, AKR1C1, AKR1C2, AKR1C3, AKR1C4, ANGPT1, APOL1, APOL2, ARFGAP2, ARL6IP1, ATOH8, ATXN7L3, B3GALT5, BMP4, CABLES2,
CASP2, CASZ1, CBFB, CCNB3, CCNE2, CCNK, CD74, CDAN1, CDC25A, CENPL, CFAP44, CILK1, CITED2, CLDN2, CLU, CNTNAP3, CNTNAP3B, CNTNAP3C, COL1A2, COL6A1, CSF1, CSPG5, CTSD, CYP1A1, CYP4V2,
CYTH2, DAB2IP, DCLRE1C, DDR1, DGCR8, DGKI, DIPK2A, DNAJC2, DNPEP, DOK3, DOLK, DUSP10, DYNC1LI2, EDNRB, EEIG1, EFNB2, EHD1, EIF1AD, EIF6, ELFN2, EMSY, EPS8, ESD, EXO5, EXOG,
FAM13B, FAT4, FEN1, FZD1, GASK1B, GBA1, GBP1, GBP2, GBP3, GBP5, GCLM, GDE1, GLIS2, GLS, GOSR1, GPR137, H1-2, H2AC4, H2AC8, H2BC13, H2BC5, HAUS8, HERC6, HIVEP3, HMGN3,
HTRA3, ID3, IDUA, IER5L, IFI35, IFI44, IFIT2, INPP1, IRAK1, IRF1, IRGQ, ITGB6, KAZALD1, KITLG, KLHL12, KLHL21, KNL1, KRT80, LFNG, LMF2, LSG1, LYZ, MAMDC4, MAPRE2, MARCHF8,
MINDY1, MPRIP, MTERF2, MYCBP2, NECAB3, NMI, NRCAM, OAS2, PARP10, PCDHB13, PCDHB8, PCDHGB1, PDE8B, PEG10, PHLPP2, PIGQ, PLEC, PLEKHB1, PLEKHS1, PLXNA1, PLXNA4, PPP4R3B, PRAG1, PRDM11, PRDM2,
PRDM5, PRICKLE1, PRR14L, PSME2, PTN, PTPRG, PYCR2, RAB43, RABIF, RGS19, RIOX1, RNF38, RNF40, RRM2, RWDD2B, S100A3, S100A4, SAMD9L, SAMHD1, SCAMP4, SEMA6B, SERP1, SERPINA1, SH2B3, SH3TC2,
SLC10A3, SLC2A8, SLC38A12, SLC38A4, SLC40A1, SMAD6, SP140, SP140L, STK40, STX3, SUFU, SYNJ2, SYNM, SYTL2, SYTL4, TACSTD2, TAP1, TBC1D13, TCN2, TIMP3, TLR3, TMEM163, TMEM229B, TMEM263, TMEM45A,
TMEM87A, TRIB2, TRIM11, TULP3, UAP1L1, UBXN11, UCK1, UPF3B, VPS13C, WDR47, XXYLT1, ZBTB46, ZC3HAV1, ZCCHC24, ZNF212, ZNF32, ZNF326, ZNF362, ZNFX1

Gene set: PMC9546828-41389 2022 435 MOESM5 ESM.xlsx-Table S4-Table S4 Upregulated Genes Upon ZNF148 Knockdown P Adj 0 05 Fold Change 1 5 ZNF148
Study: PMC9546828
